Organism: Homo sapiens
Source: Probes & Drugs

Targets (10):
- ALDH1A1 (aldehyde dehydrogenase 1 family member A1): biochemical pActivity 6.05
- ALPG (alkaline phosphatase, germ cell): biochemical pActivity 4.83
- ALPL (alkaline phosphatase, biomineralization associated): biochemical pActivity 4.81
- DYRK1A (dual specificity tyrosine phosphorylation regulated kinase 1A): biochemical pActivity 5.77
- IAP: biochemical pActivity 4.81
- KMT2A (lysine methyltransferase 2A): biochemical pActivity 4.3
- MAPT (microtubule associated protein tau): biochemical pActivity 5.05
- MEN1 (menin 1): biochemical pActivity 5.4
- PHKA2 (phosphorylase kinase regulatory subunit alpha 2): biochemical pActivity 5.05
- RORC (RAR related orphan receptor C): biochemical pActivity 4.65

Compound: PD218244
